Relations of Homo sapiens ANKRD17 in MSigDB transcription factor motif sets, through Pathway Commons

ANKRD17 has its expression controlled by ARNT; CREB1; E4F1; ELK1; FOXN1; GABPA; GABPB2; GATA1; GCM1; HAND1; MAX; MAZ; MYB; MYC; MYOD1; POU2F1; PTF1A; SP3; SREBF1; YY1.